Phospholipid levels (plasma)
Homo sapiens, Harmonizome dataset GWAS Catalog SNP-Phenotype Associations

Link: https://www.ebi.ac.uk/gwas/search?query=Phospholipid levels (plasma)
Set type: phenotype
Association: gene-phenotype associations by manual GWAS curation
Measurement: genetic association by data aggregation from genome-wide association and other genetic association studies

Genes (34):
TMEM258, FADS1, FADS2, MYRF, FEN1, ELOVL2, LOC102724766, ELOVL2-AS1, SYCP2L, LOC100507389, TMEM229B, PKD2L1, ZNF512, ZPR1, DAGLA, BEST1, PNLIPRP2, GCKR, ZNF600, ABHD3, RBFOX1, LINC00347, OR8I2, ILKAP, ITGA9,
SYT9, DLG2, AGPAT3, LOC101926964, RUNX1, PDXDC1, LCT, TNXB, STIM2
